Organism: Homo sapiens
Source: Enrichr library Rummagene transcription factors
Set type: gene sets mined from supplementary tables of open-access papers
Resource: https://rummagene.com/

Genes (23):
CD276 CD4 CFAP45 CHD8 DNAI2 DRGX GPR84 JAG1 MAP3K8 MTA2 MTNR1B MYH9 NPPA NXPE3 RTL6 SAMD8 SART3 SLIT3 SMOX STAT4 TBC1D2B TECPR1 TRA2B

Gene list: PMC10363146-41598 2023 38681 MOESM1 ESM.pdf-344-ZNF496 ZNF496
Study: PMC10363146
